Organism: Caenorhabditis elegans
Source: Gene Ontology annotations
Aspect: biological process
Evidence codes: IGI genetic interaction; IMP mutant phenotype

Genes annotated directly (13):
- rcan-1 (Calcipressin-like protein): involved in, IMP PMID:16481400
- nphp-4 (uncharacterized protein): involved in, IGI with nphp-1 PMID:15817158
- ttll-4 (Tubulin polyglutamylase ttll-4): involved in, IGI with ttll-5, ttll-11 PMID:27635036
- kin-3 (Casein kinase II subunit alpha): involved in, IMP PMID:16481400
- cwp-5 (Coexpressed With Polycystins): involved in, IMP PMID:20223935
- ttll-5 (Tubulin polyglutamylase ttll-5): involved in, IGI with ttll-11, ttll-4 PMID:27635036
- lov-1 (Location of vulva defective 1): involved in, IMP PMID:10517638; IMP PMID:11553327; IMP PMID:12411744; IMP PMID:15563610
- stam-1 (Signal transducing adapter molecule 1): involved in, IMP PMID:17581863
- ttll-11 (Tubulin polyglutamylase ttll-11): involved in, IGI with ttll-5, ttll-4 PMID:27635036
- kin-10 (Casein kinase II subunit beta): involved in, IMP PMID:16481400
- tax-6 (Serine/threonine-protein phosphatase 2B catalytic subunit): involved in, IMP PMID:16481400
- pkd-2 (Polycystin-2): involved in, IMP PMID:11553327; IMP PMID:12411744; IMP PMID:15817158; IMP PMID:15862350
- nphp-1 (Nephrocystin-1-like protein): involved in, IGI with nphp-4 PMID:15817158

GO term: response to hermaphrodite contact
The response by the male to a hermaphrodite after initial contact following mate finding. The male stops forward locomotion, presses the ventral side of his tail against his partner's body, and begins moving backward along the hermaphrodite. Male response behavior is initiated when sensory neurons located in the rays of his tail contact a potential mate.
Identifier: GO:0034606
Parent terms: is a male mating behavior
